# Yersinia infections

Organism: Homo sapiens
Source: Enrichr library DisGeNET
Set type: genes associated with a disease
Resource: https://www.disgenet.org

Genes (10):
- BCAR1 (BCAR1 scaffold protein, Cas family member)
- CPB2 (carboxypeptidase B2)
- F3 (coagulation factor III, tissue factor)
- FYB1 (FYN binding protein 1)
- IL10 (interleukin 10)
- IL6 (interleukin 6)
- SERPINE1 (serpin family E member 1)
- TLR2 (toll like receptor 2)
- TNF (tumor necrosis factor)
- VEGFA (vascular endothelial growth factor A)
